# Human papillomavirus 142 regulatory protein (gene: E2)

Organism: Homo sapiens
Source: Enrichr library Virus-Host PPI P-HIPSTer 2020
Set type: human proteins that interact, or are predicted to interact, with a virus or viral protein
Resource: http://phipster.org/

Genes (41):
TARS1, HSP90AA1, YLPM1, YWHAE, FMNL1, YWHAZ, EVL, YWHAH, ATM, CD8A, YWHAG, GSK3B, FASLG, EZR, TRIB3, BRDT, LRRK2, SFN, CDK2, BAG3, SYVN1, YWHAB, STAT1, DIAPH1, ELAVL1,
PFAS, BRCA1, ARHGEF11, LILRB1, CTNNB1, GRB2, WASF1, SRPK2, YWHAQ, ENAH, STAT3, BRD4, VARS1, SRC, U2AF2, CSNK2A1
